Organism: Homo sapiens
Source: miEAA, miRPathDB GO Biological process mature

microRNAs (1):
hsa-miR-9-5p

microRNA set: regulation of B cell receptor signaling pathway
